# cell cycle progression through the G2/M phase transition: decreased

Organism: Nakaseomyces glabratus CBS 138
Source: Candida Genome Database phenotype annotations

Progression of cells from G2 phase to M phase of the mitotic cell cycle.

Genes whose perturbation gives this phenotype (2):
- EST2 (telomerase reverse transcriptase): null, haploid, classical genetics PMID:19840797
- TLC1: null, haploid, classical genetics PMID:19840797
